GO term: 11-cis retinal binding
Species: Macaca mulatta
Database: Gene Ontology annotations
Description: Binding to 11-cis retinal, an isomer of retinal that plays an important role in the visual process in most vertebrates. 11-cis retinal combines with opsin in the rods (scotopsin) to form rhodopsin or visual purple. Retinal is one of the three compounds that makes up vitamin A.
Identifier: GO:0005502
Synonyms: 11-cis retinaldehyde binding
Parent terms: is a retinal binding
Aspect: molecular function
Evidence codes: IEA electronic annotation

Genes annotated directly: enables, IEA (5):
ABCA4, OPN3, OPN4, OPN5, RLBP1
